Transcription factor: ALX4 (ALX homeobox 4)
Species: Homo sapiens
Database: ChEA3 tissue library, ovary
Content: genes co-expressed with the factor in samples of this tissue

Co-expressed genes (300):
FOXD4, LRRC4B, ARX, NRXN2, C1QL4, PCDH8, TMEM132E, FOXP4, FOXD4L1, MXRA5Y, CMTM5, MAFIP, MAG, VWFP1, KCNC1, ROR2, VASN, RP11-697E2.12, CCDC78, ZNF786, RP13-395E19.2, RP11-496I2.7, SLIT1, GRK1, GPRC5B,
PCDHA1, ADRA1D, RP11-736N17.11, RBMXL3, GPR20, PCDHA2, ZNF648, FLRT1, ARMC5, CENPVL3, LRRTM1, CD248, SEMA3G, TPBGL, RAX2, RHBDL1, GARS1P1, TRIL, CTNNA2, RP11-49P4.7, RP11-335E8.1, RPL5P7, PAX2, C1QTNF4, SPSB3,
HOXD11, ST8SIA2, SSPOP, AC009336.19, TNRC18, PCDHB18P, ZNF703, ALK, VAX2, AL034550.1, PRRT4, KCND3, CHRNA1, GLI2, NOTCH3, TMEM121B, RTN4R, ZNF282, KRABD3, CASKIN1, NAA60, KCP, RP11-460E7.8, DNAAF5, AC009517.2,
DTX1, AC112497.1, USH1G, MAPK8IP3, KCNH2, ZBTB12, KCNG3, PDK2, TSC2, PPY2P, MATN4, ZNF205, GDF5, GLIS2, ZNF425, ZNF212, TELO2, SLC18A3, CHTF18, GPR45, RP11-795J1.2, PFN3, SIX6, TSSK2, NHLRC4,
TECPR2, CYP26B1, AP000344.4, PYY, SLC7A8, RP11-293B20.2, GPR148, SLC60A1, GS1-111G14.1, INTS1, AC005336.5, PCDHA7, MED12, H3C6, SCN5A, ADAMTS10, EBLN1, BCAN, NR5A1, DPYSL4, VN1R25P, DVL3, GRM4, FAM181A, DIO3,
OAF, BTBD17, PDZD4, HS6ST1P1, SEPHS1P4, AC012358.4, ADGRB2, PDIA4, ATP2B3, CTB-14A14.1, MLST8, RP11-69A21.2, HOXD13, TCF7L1, DNASE1L2, PTRH1, CCDC71, SOX21, LRRC3C, WDR24, GOLGA2P8, NTN3, ESPNL, TCEA2, CGB1,
BRI3P1, KIRREL3, RP11-291O7.1, WDR6, ZBTB45P1, PKDCC, NMRK2, TCF3, RP11-496I2.4, OR2W2P, WDR86, CPXM1, KCNF1, TTYH3, FOXO3B, LLGL1, IGLL1, CICP7, CACNG5, LHX1, ZNF598, E4F1, RP11-670N15.2, CENPVL1, RP11-141O19.1,
AC092162.2, ONECUT2, SCARF2, ZIC4, SEPTIN5, PTPRS, RP1-137F1.3, ENHO, CTD-2302A16.2, AC007389.1, ARHGEF17, RIPPLY1, NELL1, PRL, XAB2, SPATA25, PRKAR1B, ZNF618, RP11-1212A22.1, IRF2BPL, RP4-800G7.2, FAM171A2, CRHR2, RP11-85L21.5, FGFR1,
CHRNG, TMEM108, HOXD9, B4GALNT4, TMEM132A, METTL24, RCOR2, CREBBP, TGFB3, MAMLD1, TNRC18P2, MAGEL2, VWF, SV2C, SNHG33, GPR135, NTHL1, LGI3, LRPAP1, KCNA5, NALF2, ASB12, CTB-180A7.8, SLC22A12, MCCD1P2,
PHC1P1, NACAD, MEX3A, RPTOR, OR7E31P, DUX4L33, DUSP9, DUX4L32, CDKN1C, TBL3, UNKL, RP11-343C2.9, POLR2A, RP11-644F5.12, LRIG1, ISYNA1, HOXD10, SV2B, CPNE6, RP11-231C14.6, TLE5, TRAPPC5, LDB1, PKD1P1, SLC13A4,
CLCN7, RAB11B, HNRNPA1P25, MPPE1P1, FGF17, VPS37D, RP11-183E9.2, CSPG4P11, INSRR, DACT2, RPL36P18, MRPS21P7, GPSM1, PLAC9, MGRN1, WDR25, SOST, ZDHHC20P3, PLXNA2, RP4-539M6.18, GPR162, OR4E1, EPHB3, CTBP2P8, TEDC2,
PTPN23, CCNF, PCDHA9, RP13-13A3.1, TTYH2, PNMA8B, FZD2, SAMD11, CACNA1G, RP11-325L12.3, RP11-46I1.2, RP4-612B18.3, KBTBD6, ZNF414, EHMT2, CRB2, TBC1D24, DOC2B, DCHS1, H3C12, PCDHB12, SRRM3, LA16C-306E5.2, CSPG4P13, ARHGEF40
